SENP8
Homo sapiens, miEAA, NPInter mature

microRNAs (15):
hsa-miR-888-3p, hsa-miR-590-3p, hsa-miR-1226-3p, hsa-miR-23b-3p, hsa-miR-569, hsa-miR-498-5p, hsa-miR-377-3p, hsa-miR-374a-3p, hsa-miR-1294, hsa-miR-1179, hsa-miR-555, hsa-miR-154-3p, hsa-miR-2115-3p, hsa-miR-607, hsa-miR-136-3p
